Disease: functional colonic disease
Species: Caenorhabditis elegans
Database: Alliance of Genome Resources disease annotations
Description: Chronic or recurrent colonic disorders without an identifiable structural or biochemical explanation. The widely recognized IRRITABLE BOWEL SYNDROME falls into this category.
Identifier: DOID:3877
Synonyms: functional colonic diseases
Parent terms: is a colonic disease
Child terms with annotated genes: irritable bowel syndrome (14)
Evidence codes: IEA electronic annotation

Associated genes (1):
- seb-3 (G_PROTEIN_RECEP_F2_4 domain-containing protein): marker via orthology, IEA based on Crhr1 (Rno)

Further genes annotated to more specific terms (13):
- efn-2 (Ephrin RBD domain-containing protein)
- efn-3 (Ephrin RBD domain-containing protein)
- efn-4 (Ephrin-4)
- lgc-6 (Neurotransmitter-gated ion-channel ligand-binding domain-containing protein)
- lgc-7 (Ligand-Gated ion Channel)
- lgc-8 (Ligand-Gated ion Channel)
- mml-1 (BHLH domain-containing protein;Protein WBSCR14 homolog)
- pdi-3 (Protein disulfide-isomerase)
- plr-1 (putative E3 ubiquitin-protein ligase plr-1)
- rpsa-1 (Small ribosomal subunit protein uS2)
- ser-7 (G-protein coupled receptors family 1 profile domain-containing protein)
- vab-1 (Ephrin receptor 1)
- vab-2 (Ephrin RBD domain-containing protein)
